autosomal dominant nonsyndromic deafness 65
Danio rerio, Alliance of Genome Resources disease annotations

An autosomal dominant nonsyndromic deafness that has material basis in mutation in the TBC1D24 gene on chromosome 16p13.

Identifier: DOID:0110586
Synonyms: AUTOSOMAL DOMINANT NONSYNDROMIC HEARING LOSS 65
Parent terms: is a autosomal dominant nonsyndromic deafness; is a Deafness
Evidence codes: IEA electronic annotation

Associated genes (1):
- tbc1d24 (TBC1 domain family, member 24): implicated via orthology, IEA based on TBC1D24 (Hsa), Tbc1d24 (Mmu)
